Organism: Macaca mulatta
Source: Gene Ontology annotations
Aspect: biological process
Further genes annotated only to more specific terms: 1000
Evidence codes: IEA electronic annotation

Genes annotated directly: involved in, IEA (28):
ACVR1, ACVRL1, AGER, BMP10, BMP7, CD4, CD40, DRD2, EMILIN2, EPHB2, EREG, IL34, IRF4, ISG15, KLRK1, LCK, LIF, MALT1, MTOR, PIK3CD, RUNX1, STAT3, TEK, TGFB1, TGFB2,
TGFB3, TRADD, ZBTB16

GO term: positive regulation of multicellular organismal process
Any process that activates or increases the frequency, rate or extent of an organismal process, any of the processes pertinent to the function of an organism above the cellular level; includes the integrated processes of tissues and organs.
Identifier: GO:0051240
Synonyms: up regulation of multicellular organismal process; up-regulation of multicellular organismal process; upregulation of multicellular organismal process
Parent terms: is a positive regulation of biological process; is a regulation of multicellular organismal process
Regulates: positively regulates multicellular organismal process
Child terms with annotated genes: positive regulation of cytokine production (354); positive regulation of tolerance induction (2); positive regulation of glomerular filtration (1); positive regulation of epithelial to mesenchymal transition (42); positive regulation of very-low-density lipoprotein particle remodeling (1); positive regulation of lipoprotein particle clearance (4); positive regulation of muscle hypertrophy (14); positive regulation of muscle adaptation (4); positive regulation of nervous system process (14); positive regulation of heat generation (4); positive regulation of gonadotropin secretion (4); positive regulation of mammary gland epithelial cell proliferation (3); positive regulation of tissue remodeling (2); positive regulation of leukotriene production involved in inflammatory response (1); positive regulation of multicellular organism growth (8); positive regulation of embryonic development (11); positive regulation of hair cycle (2); positive regulation of keratinocyte differentiation (17); positive regulation of ossification (35); positive regulation of bone resorption (11); positive regulation of vasoconstriction (15); positive regulation of muscle contraction (25); positive regulation of organ growth (16); positive regulation of behavior (10); positive regulation of muscle organ development (13); positive regulation of coagulation (18); positive regulation of cell activation (229); positive regulation of corticotropin secretion (3); positive regulation of hair follicle development (7); positive regulation of nervous system development (113); positive regulation of respiratory burst involved in inflammatory response (1); positive regulation of ovulation (2); positive regulation of digestive system process (5); positive regulation of cartilage development (18); positive regulation of branching involved in lung morphogenesis (1); positive regulation of cardiac endothelial to mesenchymal transition (1); positive regulation of adiponectin secretion (1); positive regulation of mucus secretion (2); positive regulation of hepatocyte differentiation (1); positive regulation of high-density lipoprotein particle assembly (1); positive regulation of kidney development (4); positive regulation of branching involved in ureteric bud morphogenesis (13); positive regulation of animal organ morphogenesis (12); positive regulation of cold-induced thermogenesis (74); positive regulation of transport across blood-brain barrier (1); positive regulation of amyloid-beta clearance (3); positive regulation of relaxation of muscle (1); positive regulation of trophoblast cell migration (6); positive regulation of lung ciliated cell differentiation (2); positive regulation of stem cell population maintenance (6); positive regulation of sperm capacitation (2); positive regulation of bone development (1); positive regulation of fear response (3); positive regulation of lactation (1); positive regulation of blood circulation (16); positive regulation of histamine secretion by mast cell (4); positive regulation of hemopoiesis (104); positive regulation of respiratory gaseous exchange (4); positive regulation of vasculature development (116); positive regulation of adipose tissue development (7)
